GO term: proton-transporting two-sector ATPase complex
Species: Bos taurus
Database: Gene Ontology annotations
Description: A large protein complex that catalyzes the synthesis or hydrolysis of ATP by a rotational mechanism, coupled to the transport of protons across a membrane. The complex comprises a membrane sector (F0, V0, or A0) that carries out proton transport and a cytoplasmic compartment sector (F1, V1, or A1) that catalyzes ATP synthesis or hydrolysis. Two major types have been characterized: V-type ATPases couple ATP hydrolysis to the transport of protons across a concentration gradient, whereas F-type ATPases, also known as ATP synthases, normally run in the reverse direction to utilize energy from a proton concentration or electrochemical gradient to synthesize ATP. A third type, A-type ATPases have been found in archaea, and are closely related to eukaryotic V-type ATPases but are reversible.
Identifier: GO:0016469
Synonyms: hydrogen-transporting two-sector ATPase complex
Parent terms: is a membrane protein complex
Child terms with annotated genes: proton-transporting V-type ATPase complex (30); proton-transporting two-sector ATPase complex, proton-transporting domain (17); proton-transporting two-sector ATPase complex, catalytic domain (14); proton-transporting ATP synthase complex (28)
Aspect: cellular component
Evidence codes: IEA electronic annotation

Genes annotated directly (2):
- ATP6V0B (ATPase H+ transporting V0 subunit b): part of, IEA
- ATP6V0C (ATPase H+ transporting V0 subunit c): part of, IEA

Further genes annotated to more specific terms (56):
A0A3Q1M7G3, ATP6V1G1, ATP5F1E, LOC132345003, ATP5MF, A0AAA9S5Y6, ATP6V1C2, ATP5MG, ATP6V0A2, ATP5MC2, ATP6V0E1, ATP5F1A, ATP6V0D2, VMA22, LOC101905465, ATP6V0A1, ATP5PB, ATP6V1G3, SPAAR, ATP6V1F, LOC132345191, ATP6V1B2, LOC101906916, LOC788745, ATP5F1C,
ATP5F1D, RNASEK, ATP5PD, ATP8, A0ABI0NZB8, ATP6V0E2, G3MZB6, ATP6V1C1, ATP6V1B1, ATP5MC1, A0A3Q1LZR6, ATP5MK, ATP5PO, ATP6V0A4, TCIRG1, ATP5PF, ATP6AP1, ATP6AP2, ATP6V1E2, ATP5ME, ATP6V1E1, ATP6V1A, ATP6V1D, ATP5F1B, ATP6V0D1,
ATP6, LOC132343201, ATP5MC3, ATP6V1G2, ATP5MJ, ATP6V1H
